Organism: Gallus gallus
Source: Gene Ontology annotations
Aspect: biological process
Evidence codes: IBA biological aspect of ancestor; IEA electronic annotation

Genes annotated directly (2):
- ADA (adenosine deaminase): involved in, IEA
- FERMT3 (FERM domain containing kindlin 3): involved in, IBA; IEA

Further genes annotated to more specific terms (6):
CD3E PIEZO1 PODXL SKAP1 SWAP70 WNK1

GO term: regulation of cell-cell adhesion mediated by integrin
Any process that modulates the frequency, rate, or extent of cell-cell adhesion mediated by integrin.
Identifier: GO:0033632
Synonyms: regulation of cell-cell adhesion mediated by integrin complex
Parent terms: is a regulation of cell-cell adhesion; is a regulation of cell adhesion mediated by integrin
Regulates: regulates cell-cell adhesion mediated by integrin
Child terms with annotated genes: negative regulation of cell-cell adhesion mediated by integrin (2); positive regulation of cell-cell adhesion mediated by integrin (4)
